# CXXC1 (CXXC finger protein 1)

Organism: Homo sapiens
Source: ChEA3 tissue library, cervix
Content: genes co-expressed with the factor in samples of this tissue

Co-expressed genes (300):
MMP15 MLF2 BSG ATP6V0C RTN4R GRINA DRD4 NHLH1 INPP5J NKX2-1 RP11-80H5.5 USP2 UCN ATN1 LMAN2 EFNA2 LRFN1 TLX3 WBP2 FOXO6 CCNO CH507-9B2.2 ALG3 IGSF8 CLPTM1
POLRMTP1 BARX1 FAM171A2 PLPPR2 LTBR RBMXL2 AL034550.1 LYPD3 NICOL1 ISL2 POLDIP3 HOXD4 DLX3 CSAG4 CYB5R3 CCER2 WNT6 SOX18 RP5-1061H20.3 CBFA2T3 SDF2L1 RHBDD2 C6orf136 AC112497.1 LDB1
ASS1P4 GOLGA8UP TUFM ADM5 MT-ND4 HEY2 MIF CLASRP DHRSX SYT7 EMC6 RP11-174O3.1 SOX12 AC009065.1 CCDC137 RPL18AP15 SELENOO OTX1 LAGE3 HOXC13 ZNF296 CD70 POMGNT2 IRX3 OAF
RPRM FZD2 CRYBB3 SNCG RHOV TESK1 ABCC11 SDF4 CCDC107 CTD-2587H24.4 SGCA CALY AC003006.7 DNMT3L P2RY11 PDXP MRPL41 CTU1 SAP25 MRPS34 RP11-352E6.2 CACNG3 SERPINH1 MNX1 NKX2-8
CTD-2410N18.5 PRRX2 NKD2 PEMT GALR3 SLC7A5 IMPDH1P10 RTN4RL1 GADD45GIP1 MAMLD1 IQSEC2 VKORC1 CHKB-CPT1B RNASEK RPS16P9 S1PR5 INO80E MRPL23 RTN4RL2 RTN2 RNF44 ASIC3 ADAMTSL5 ITPKA MRPL34
BORCS6 RP11-159J3.1 MTND1P15 ZGLP1 ANO8 GET3 AKAP17A MKRN4P PVRIG2P FAM174C SLC25A6 LY6E NME4 HOMER2P1 ALKBH7 PIK3R2 AC005014.5 LGALS3BP TLE5 RPL36 HOXC6 ORAI1 CCDC116 DDX41 HOXD9
NXPH4 DNMT3B UBE2O SRIP3 AC006011.4 TMEM160 NOC2LP1 AMH SLC39A3 MPV17L2 TRIM6-TRIM34 PRRT1 CTXN1 LRRC26 TRIM3 RP11-425L10.1 AUP1 HHIPL2 ZNF777 CTSZ CTC-554D6.1 HPD RPLP2P1 ENTREP3 HOXC4
MRPL4 PRTN3 FAM8A6P CBX8 ATP6AP1 AC009336.19 RP1-169K13.3 BPIFA2 DDX54 PELP1 CTB-162E12.1 NUDT17 HRCT1 UBE2M SPATC1L RP11-571M6.15 SH3GL1P3 SRRT AKT1S1 IDH3G PRG2 FOXL2 B4GALT3 P2RX5 RWDD4P2
GPR108 PPIAP22 ISM1 SIGMAR1 RP13-128O4.3 FAM229A REEP6 POR KLF18 HSPB7 RP11-831H9.11 RANBP3 NRGN PLIN4 ROGDI RP11-244F12.1 DDX23 H1-7 FAM234A NR2F6 NR1H2 GPER1 TEAD4 YJEFN3 CEBPA
RP11-342M3.2 XAB2 ENTPD2 UNC119 USF2 TFAP2A FAM131C METTL26 CBX4 C19orf53 GFY BPIFB4 GDPD3 CRTC2 TMEM147 PODXL2 RAB5C GPX4 CPLX1 ANKRD13B FGFRL1 HECTD3 QRICH1 GJD3 CDR2L
OTOF USP5 MEF2B RNF126 SCYL1 NPFF NDUFB10 HOXB5 ZNF628 MAP2K7 AC009517.2 FGD1 RP1-179P9.3 TRIP10 RTL8C UNC5A CCDC102A NYX DDA1 KRTAP5-1 CCNP RP11-251G23.2 SYCE3 PFDN6 SLC25A1
GAMT MTCO1P18 MAPK4 ACTG1P4 ZIC2 G6PC3 PEX14 PNKD DISP1 FRAT2 HMG20B FOXA1 ARHGDIA TLE2 ATAT1 PCGF2 SORCS2 GIP PPIB LYG1 RTL8A AMHR2 HCN2 NIPSNAP1 AC009299.5
